Organism: Gallus gallus
Source: Gene Ontology annotations
Aspect: molecular function
Evidence codes: IEA electronic annotation; ISS sequence or structural similarity

Genes annotated directly (2):
- ME1 (malic enzyme 1): enables, IEA; ISS
- FAHD1 (fumarylacetoacetate hydrolase domain containing 1): enables, IEA

GO term: oxaloacetate decarboxylase activity
Catalysis of the reaction: H+ + oxaloacetate = CO2 + pyruvate.
Identifier: GO:0008948
Synonyms: oxalacetic acid decarboxylase activity; oxaloacetate carboxy-lyase (pyruvate-forming)
Parent terms: is a carboxy-lyase activity
